# phosphatidylserine exposure on apoptotic cell surface

Organism: Bos taurus
Source: Gene Ontology annotations
Aspect: biological process
Evidence codes: IBA biological aspect of ancestor; IEA electronic annotation; ISS sequence or structural similarity

A phospholipid scrambling process that results in the appearance of phosphatidylserine on the outer leaflet of the plasma membrane of an apoptotic cell, which acts as an 'eat-me' signal for engulfing cells. Phosphatidylserine is exposed on the apoptotic cell surface by a phospholipid scramblase activity.

Genes annotated directly (2):
- XKR8 (XK related 8): involved in, IBA; IEA
- TRPC5 (transient receptor potential cation channel subfamily C member 5): involved in, ISS; IEA

Genes annotated directly: involved in, IBA (4):
- XKR7 (XK related 7)
- PLSCR2 (phospholipid scramblase 1)
- XKR4 (XK related 4)
- XKR6 (XK related 6)

Identifier: GO:0070782
Synonyms: externalization of phosphatidylserine
Parent terms: is a plasma membrane phospholipid scrambling; part of execution phase of apoptosis
